Organism: Rattus norvegicus
Source: Alliance of Genome Resources disease annotations
Evidence codes: IEA electronic annotation

Associated genes (1):
- Cpn1: implicated via orthology, IEA based on CPN1 (Hsa)

Disease: carboxypeptidase N deficiency
A plasma protein metabolism disease characterized by low levels of carboxypeptidase N in the serum that may result in episodic angioedema, chronic urticaria, asthma and/or allergic hypersensitivity that has material basis in homozygous or compound heterozygous mutation in the CPN1 gene on chromosome 10q24.2.
Identifier: DOID:0111583
Synonyms: anaphylotoxin inactivator deficiency; CPND; deficiency of carboxypeptidase B
Parent terms: is a autosomal recessive disease; is a plasma protein metabolism disease; is a amino acid metabolic disorder
